# brain disease

Organism: Homo sapiens
Source: Harmonizome dataset GWASdb SNP-Disease Associations
Set type: disease
Association: gene-disease associations by manual GWAS curation
Measurement: genetic association by data aggregation from genome-wide association and other genetic association studies

Genes (627):
TRIM65, TOMM40, KANSL1, MAPT, TRIM47, KCTD8, WBP2, PDCD11, ADAMTS9-AS2, ADAMTS18, FBF1, EPS15L1, CAMK2D, MRPL38, NT5C2, PMF1, UNC13D, LPP, CRBN, COL25A1, GRM7, MTHFD1, RETREG1, PTGDR, ACOX1,
KIAA1549, CALHM1, AMZ2P1, CYP4Z2P, SYN2, PRDM16, TRPM1, PPP1R36, CNNM2, CHL1, LEPROTL1, SETBP1, FOXP2, CYP4B1, XPNPEP1, ITGA9, CNTNAP2, PITRM1, PDZD2, LRRC4C, IGSF21, LOC285692, KIRREL3, DNAH9, LOC100288728,
DHX57, GEMIN6, MAP3K1, APBB2, GNG12, SLC25A44, RBFOX1, ICA1L, GNA13, GLRX3, KCNK2, NCOA2, GMDS, CALCRL, PPM1H, MYO7B, FHOD3, TRIM67, PTPRZ1, PCGF6, RNF144B, MYO6, PRKAB1, FHIT, ERCC6,
COLGALT2, SH3PXD2A, CARF, SRSF7, LRRTM4, AK9, LOC100505841, EFEMP1, GALM, WASF3, RHBDD1, SEMA6D, CDH4, LRFN2, PMEL, LOC100128714, LIMS2, IL21R, ADAMTS16, PPP1R16B, DOK6, CARS1, STX8, LOC646730, KDM4C,
CDH13, EEPD1, UNQ6494, TEX41, SLC35F3, BAZ1A, CCDC7, CD226, SLC8B1, TPCN1, NAP1L4, PLCB1, FRMD4A, GPC5, AGBL1, LIMCH1, TAFA2, ACADSB, ITGB1, FGD4, BCKDHB, SOBP, FCHSD2, ESRRG, NUDT1,
PRNP, PIK3C2G, TET3, ENOX1, CCDC125, PRKG1, SERINC5, CDK14, RAB20, CELSR1, BIN1, ERC2, NEB, MFSD12, LRP1B, LGALS9, CACNB2, ZNF264, RIF1, NPAS3, LSP1, CDK2, SOX5, TSEN15, ANKRD33B,
MACROD2, RORA, LRIG1, HS6ST3, COBL, DLGAP1, MGST2, TCERG1L, ARK2C, XKR4, MEIS2, DOCK1, TGFBR3, ZFYVE28, DPP10, ADCY2, SHISA6, SLC9A2, TENM4, OR1D2, CTBP2, CORIN, MYOC, ACSL1, RMDN2,
LNX1, DMGDH, FLJ40288, CCDC60, SYN3, ZC3H6, DHX29, DACH1, TSPOAP1, TTLL9, SPAG16, SDK1, RAB5B, KLB, CCDC102B, TMEM181, ZNF804A, SH3BP1, MSRA, DAP, DNAH5, PTPRM, DTNB, SENP7, GLB1,
ACSM5, CCDC40, LRP1, PTCH1, FBXO10, PSMC5, FTSJ3, SGPP2, FBXO5, SACM1L, PDE11A, EFCAB11, NFIB, TRPM8, PSMA4, PLA2G3, PIGQ, NVL, ZC3H3, DNAJC6, LRPAP1, BTN2A1, PSMB4, JPH3, CUL9,
VOPP1, CCT2, TSPAN9, NCOR2, ASTN2, TRDMT1, OSGIN1, LARGE2, TCF25, CST2, CXCL12, LTBP2, PTPRN2, PHACTR1, CPLX2, ABCA7, IVD, MOBP, SUGCT, UHRF1, COL4A2, LZTR1, TAF4, CRHR1, DIDO1,
SNCA, LAMA3, SPTBN4, TRAPPC9, ALDH1L1, SBF1, ERGIC1, SORCS2, MEF2D, ITPK1, NUP210, FUT7, ACSS1, IRF4, ARVCF, TFF1, EMC8, SCN1A, MARCHF10, MS4A6A, IRF5, CLEC16A, MCCC2, ILF3, COL13A1,
EIF2AK1, SPTBN5, EIF2AK3, SLC2A13, PML, FBN2, ADARB2, PTPRD, ABCC1, RABGAP1L, HPSE2, SUV39H2, WNK2, IRAG1, PLCXD3, KANK1, STX6, SMYD3, SLC7A8, KCNK5, GRIK2, ACTN4, SERPINF2, TGFB1, MAPKAP1,
FOXP1, KSR2, CTNNA3, ATF7, NEDD4L, SEMA3F, CTIF, CLU, FARP1, TP73, PPP1R12B, TCF4, GAS7, SORBS1, GPR160, CD2AP, CAMSAP2, CD8B, CACNA1E, MTMR7, NDST1, CHRM3, RGS12, SEPTIN9, LRRK2,
SLCO1A2, UGGT2, ATL1, SLC1A2, FGF12, CHN2, HAUS1, LINC01621, MAST4, RGS7, MMP17, WAPL, GSTA4, MRPL37, ANK3, CCDC62, LOC285423, WASL, ADCY9, MARCHF4, VSTM4, TRMT9B, ADAM12, ADAMTSL1, RSU1,
PKNOX2, ARL15, ZBTB38, ZDHHC6, GOLGA8H, ADGRL3, NRP1, GFRA1, CSMD2, RPGRIP1L, GALNT13, CDKN2B-AS1, SNX24, CYP2C19, CHRM2, INSIG2, EYA4, NSD1, ZNF385D, CASP7, SLC35D2, RNF115, SV2C, ZNF74, ADRA1B,
MFHAS1, CPEB4, PHF20, PDE7A, IGLL1, TBXAS1, COX7B2, BPIFC, SERPINA1, NTRK3, PRKCB, CASZ1, PLA2G4A, NBEA, STK10, CR1, ZNF555, ALDH18A1, PCSK6, CSMD1, FBLN2, DSCAM, NF1, ZDHHC14, SVEP1,
MYRIP, PDE6C, LOC100288637, DAB1, ARHGAP11B, YBX3, PRKCE, EPHX1, ZNF71, GRID2, MORC1, POLR3C, MYO5A, SLC12A9, OCA2, SLC24A3, FRA10AC1, ALK, MBTPS2, MOGAT1, CYRIB, MYLK4, BMAL2, LINC00299, ZNF311,
CD160, SHROOM3, NXPH1, NAV2, PALD1, ANKMY2, UGT2B7, LOC100652840, CTNNA2, AFF3, HTT, SSX2IP, COG3, ITPR1, LARS2, KIAA0040, ZNF282, SEC23A, ECPAS, DAGLA, DZANK1, CDKAL1, MYO3B, ANO4, COL23A1,
ATP2C2, YJEFN3, CPQ, NUDT17, HKDC1, PCDHGB4, NCK2, BCL11B, NAALADL2, ANK2, NXPH2, NIN, SLC17A8, IL40, CATSPERD, MCHR2, CYB5A, SRPK1, QTGAL, VAX2, YEATS2, DPYD, CHRNA1, GATAD2A, GABRB3,
SYT1, MAP3K5, LARP6, CAMTA1, INPP5A, GRIK1, GRK5, NALF1, CILP2, NDUFA13, TSSK6, CHST11, WDR25, ZNF385B, LY86-AS1, LHFPL5, RBMS3, C1orf174, MAGI2, GRID1, MTCL1, CLSTN2, IL18R1, SLC9A4, WIPF3,
LRMDA, G6PC2, ADAMTS12, ZNF415, TACC1, ULK4, LOC388813, C19orf47, MIR99AHG, ITPKB, NOC3L, GABBR2, STK39, RASSF5, P2RY12, PRKCA, SEC13, FXN, SCHIP1, DNAJC24, NEGR1, SRRM4, NOL4, ITPR3, LAMA2,
GUCY1A2, PTPRS, FGF13, TAF5L, BACH2, USP40, KHDRBS2, GOLM1, SLC6A13, NR5A2, IQSEC1, PALM2AKAP2, COL22A1, SLC24A2, IQGAP2, ITPRID1, DUSP22, RBM11, ETV6, HIP1, PROM1, SQOR, CCDC69, ZNF815P, CAMK1D,
ADA2, STAU2, TESPA1, PKIA, SCAI, CNPY3, PVT1, DDB2, MADD, ADAM10, SFXN1, NRXN3, AKT2, MAPK4, TECPR1, EGF, STK32B, ANO3, IPCEF1, ERBB4, ARG2, TCTN2, IL1RAP, SPEF2, SLIT1,
HPSE, RUNX1T1, AKR1C3, USP14, FRMD3, TNS3, C2CD2, EFNB2, UNC13C, BICD1, THOC1, ST18, KIF20B, SCGB1D2, KLHL7, MVK, LOC100506422, RUBCN, ARHGAP26, ITFG1, BANK1, SH3RF1, PANK1, AJAP1, ELP1,
ZFPM2, ADAM22, GP6, ROPN1, BCAT1, SAMD14, COLEC12, KCND2, CHST15, BAIAP2L1, LSAMP, AK5, PCDH15, NGF, TENM2, OSBPL10, GLIPR2, ZNF521, VLDLR, FAM135B, KDM3A, GUCY1B2, CXADR, AKNA, GRIA4,
NR1H3, VRK1

Link: http://jjwanglab.org/gwasdb/gwasdb2/gwasdb2/go_trait/DOID:936
